GPR107
Homo sapiens, miEAA, NPInter mature

microRNAs (50):
- hsa-miR-106a-3p
- hsa-miR-1200
- hsa-miR-1237-3p
- hsa-miR-124-3p
- hsa-miR-1257
- hsa-miR-1264
- hsa-miR-1265
- hsa-miR-127-3p
- hsa-miR-136-3p
- hsa-miR-138-2-3p
- hsa-miR-184
- hsa-miR-1909-3p
- hsa-miR-197-3p
- hsa-miR-200b-3p
- hsa-miR-200c-3p
- hsa-miR-2053
- hsa-miR-21-3p
- hsa-miR-2115-3p
- hsa-miR-218-1-3p
- hsa-miR-221-3p
- hsa-miR-222-3p
- hsa-miR-3155a
- hsa-miR-3156-5p
- hsa-miR-3185
- hsa-miR-3190-5p
- hsa-miR-324-3p
- hsa-miR-361-3p
- hsa-miR-362-3p
- hsa-miR-374a-3p
- hsa-miR-379-3p
- hsa-miR-382-3p
- hsa-miR-384
- hsa-miR-411-3p
- hsa-miR-4251
- hsa-miR-4254
- hsa-miR-4256
- hsa-miR-4276
- hsa-miR-429
- hsa-miR-4311
- hsa-miR-4324
- hsa-miR-484
- hsa-miR-492
- hsa-miR-498-5p
- hsa-miR-500b-5p
- hsa-miR-511-5p
- hsa-miR-548c-3p
- hsa-miR-631
- hsa-miR-632
- hsa-miR-654-3p
- hsa-miR-888-3p
